Organism: Mus musculus
Source: Gene Ontology annotations
Aspect: biological process
Further genes annotated only to more specific terms: 2746
Evidence codes: IEA electronic annotation; IMP mutant phenotype; NAS non-traceable author statement

Genes annotated directly (7):
- Brpf3 (bromodomain and PHD finger containing, 3): involved in, NAS PMID:16387653
- Cenpe (centromere protein E): involved in, IMP PMID:12361599
- Brd1 (bromodomain containing 1): involved in, NAS PMID:16387653
- Kat6b (K(lysine) acetyltransferase 6B): involved in, NAS PMID:16387653
- Kat6a (K(lysine) acetyltransferase 6A): involved in, NAS PMID:16387653
- Meaf6 (MYST/Esa1-associated factor 6): involved in, NAS PMID:16387653
- Ing5 (inhibitor of growth family, member 5): involved in, NAS PMID:16387653

Genes annotated directly: involved in, IEA (31):
- Acvr1 (activin A receptor, type 1)
- Adgrv1 (adhesion G protein-coupled receptor V1)
- Epha2 (Eph receptor A2)
- Epha3 (Eph receptor A3)
- Epha4 (Eph receptor A4)
- Epha6 (Eph receptor A6)
- Epha7 (Eph receptor A7)
- Ephb4 (Eph receptor B4)
- Fat4 (FAT atypical cadherin 4)
- Fgf3 (fibroblast growth factor 3)
- Flt3 (FMS-like tyrosine kinase 3)
- Gata1 (GATA binding protein 1)
- Gata2 (GATA binding protein 2)
- Gata3 (GATA binding protein 3)
- Gata4 (GATA binding protein 4)
- Gata5 (GATA binding protein 5)
- Gata6 (GATA binding protein 6)
- Grn (granulin)
- Hif1an (hypoxia-inducible factor 1, alpha subunit inhibitor)
- Itgb1 (integrin beta 1 (fibronectin receptor beta))
- Itgb3 (integrin beta 3)
- Kit (Kit proto-oncogene receptor tyrosine kinase)
- Lmo4 (LIM domain only 4)
- Nf1 (neurofibromin 1)
- Notch1 (notch 1)
- Notch2 (notch 2)
- Notch3 (notch 3)
- Notch4 (notch 4)
- Tnf (tumor necrosis factor)
- Tnfrsf1a (tumor necrosis factor receptor superfamily, member 1a)
- Vps35 (VPS35 retromer complex component)

Complexes and other annotated entities (6):
- MOZ3 histone acetyltransferase complex: involved in, NAS PMID:16387653
- MOZ1 histone acetyltransferase complex: involved in, NAS PMID:16387653
- MOZ2 histone acetyltransferase complex: involved in, NAS PMID:16387653
- MORF1 histone acetyltransferase complex: involved in, NAS PMID:16387653
- MORF2 histone acetyltransferase complex: involved in, NAS PMID:16387653
- MORF3 histone acetyltransferase complex: involved in, NAS PMID:16387653

GO term: regulation of developmental process
Any process that modulates the frequency, rate or extent of development, the biological process whose specific outcome is the progression of a multicellular organism over time from an initial condition (e.g. a zygote, or a young adult) to a later condition (e.g. a multicellular animal or an aged adult).
Identifier: GO:0050793
Parent terms: is a regulation of biological process
Regulates: regulates developmental process
Child terms with annotated genes: regulation of cell fate commitment (48); regulation of anatomical structure morphogenesis (950); regulation of development, heterochronic (14); regulation of cell differentiation (1816); regulation of epidermis development (74); regulation of retinal cell programmed cell death (7); regulation of muscle organ development (56); regulation of developmental growth (406); regulation of hair follicle maturation (9); regulation of dendrite development (154); negative regulation of developmental process (1100); positive regulation of developmental process (1553); regulation of dendritic spine development (93); regulation of neural retina development (3); regulation of dermatome development (4); regulation of sclerotome development (1); regulation of neuron projection regeneration (45); regulation of synapse maturation (33); regulation of kidney development (36); regulation of blastocyst development (4); regulation of bone trabecula formation (4); regulation of cardiac chamber formation (1); regulation of muscle tissue development (54); regulation of retina development in camera-type eye (1); regulation of adipose tissue development (24); regulation of cardiac ventricle development (1); regulation of lung alveolus development (1); regulation of apoptotic process involved in development (15); regulation of vascular associated smooth muscle cell dedifferentiation (2); regulation of cell fate determination (1); regulation of gonad development (19); regulation of multicellular organismal development (1628); regulation of stem cell population maintenance (76); regulation of myotome development (1); regulation of blood microparticle formation (2); regulation of ovarian follicle development (9); regulation of mesoderm development (7); regulation of ectoderm development (2); regulation of anterior head development (2)
